Transcription factor: CEBPZ (CCAAT enhancer binding protein zeta)
Species: Homo sapiens
Database: ChEA3, GTEx co-expression library
Content: the 300 genes whose expression follows the factor's most closely across GTEx samples

Co-expressed genes (300):
TSR1, UTP4, HAT1, NUFIP1, GTPBP4, SRFBP1, EIF2S1, KRR1, DNTTIP2, PLAA, WDR43, PYROXD1, WDR3, MCPH1, CDV3, NAA15, URB2, RRP15, DNAJC2, YME1L1, FASTKD2, ZNF778, NAA50, MTREX, GNL2,
RIOK2, EIF3A, SPRTN, NOL10, OGFOD1, NAF1, RPAP3, CPSF2, PRKAR2A, ZNF805, NOP14, RNASEH1, WAPL, BYSL, DHX36, COA7, RIOK1, NOL11, RSL1D1, PRPF18, RRN3, TGS1, UBE3A, TRMT6, PCGF6,
KARS1, PRMT5, KLHL27, PSMD12, CDC5L, CCDC59, USP9X, MYNN, TBK1, TWNK, GPN3, AIMP2, UTP11, PNO1, NAA35, PSMC1, COPS2, MPHOSPH10, TRMT10C, ABCF1, POLR3D, RPF2, UBIAD1, NUP153, NIFK,
TYW2, NEU3, BRF2, LTV1, SDAD1, TIMM23B, FYTTD1, UTP15, UBE3C, ZCCHC4, ABRAXAS2, CUL2, POLR2B, TATDN1, KPNA1, BMS1, ZRANB3, NRIP1, ABCF2, EIF3J, RBM27, POLR1F, IPO7, PSMD11, USO1,
DDX19A, HECTD1, GTPBP8, ADSL, HSPA14, PHF20, POLR1B, PDCD2L, PPP6C, AIMP1, MAK16, USP38, ATF1, GEMIN5, C18orf21, COPS3, KPNA3, E2F6, TNPO3, POLR2D, CUL4A, ABRAXAS1, UBQLN1, TFB2M, NOP16,
SHQ1, ZNF485, CRNKL1, FASTKD5, APOOL, LLPH, DPM1, TRAPPC2B, RAD23B, NFATC3, EXOC8, METAP2, ALG11, TTC27, DHX29, MED13, ZSCAN21, LRPPRC, SMAP1, UTP23, EIF3C, ZCCHC10, TIPRL, ANAPC10, UTP20,
GART, ECPAS, SPTY2D1, NOM1, RWDD4, NUP88, DNAJC24, AP4E1, KANSL2, WBP11, DCUN1D5, NSMCE2, PSMC2, RRS1, GPATCH4, PPP3CC, DDX21, CSNK2A1, PSME4, GTF3C3, NOP9, GEMIN2, VRK2, MAPKAPK5, ESCO1,
LTN1, ICE1, MMADHC, SNW1, SCAF11, ASNSD1, MRPL36, TYW1, DDX59, EIF2S2, ERCC4, INTS12, NAA30, NOC3L, ABCE1, CUL5, CCT6A, MRPL3, MTRR, MED1, WDR70, NARS2, PUS7, ZNF35, ZNF383,
CSDE1, DHX37, KBTBD4, GBE1, YTHDF3, NEDD1, CEP20, STAG1, MRPS22, POLR1A, PSMA7, KPNA4, PSMD7, THTPA, BLTP3A, DYM, FXR1, IP6K3, BCL2L13, SMNDC1, ESF1, ZPR1, CHUK, BCCIP, RINT1,
TBX15, THRAP3, PSMA3, TRMT61B, EFTUD2, MIOS, ZNF84, DDX46, TPRKB, CHAF1B, PCNT, CCT5, ZNF79, WDR12, OTUD4, USP39, SLC19A2, DCAF13, POLE3, LACTB, ANAPC1, CLIP1, LSM12, RPF1, TRMT5,
GPN1, MRM3, SLC30A6, LARP4, MTPAP, PAIP1, TOX4, TTF1, THAP1, GSPT1, ZNF197, THUMPD3, MAVS, CDKAL1, FAM114A2, EIF4G1, USP14, HMGXB4, PSMA2, MOCS3, NEDD4, CENPL, ZW10, USP25, NUP37,
ZNF507, DNAJC21, G3BP1, NOLC1, C5orf22, ASXL2, DPH2, PHF5A, OTUD6B, RPUSD4, POLR3E, SPPL2A, USP37, TIMM9, TMEM38B, OPTN, SMTNL2, MCM8, PDE4D, HOXC10, UFD1, GFM1, PSMD1, DIS3, GNL3L
